Organism: Mus musculus
Source: Mouse Genome Informatics, Mammalian Phenotype annotations of single-gene genotypes

Genes whose perturbation gives this phenotype (22):
- Snap25 (synaptosomal-associated protein 25): Snap25<tm1.1Bark>/Snap25<tm1.1Bark> PMID:19043548
- Ss18l1 (SS18, nBAF chromatin remodeling complex subunit like 1): Ss18l1<tm1Ghsh>/Ss18l1<tm1Ghsh> PMID:14716005
- C3 (complement component 3): C3<tm1Crr>/C3<tm1Crr> PMID:26400934
- Abcb1a (ATP-binding cassette, sub-family B member 1A): Abcb1a<mds>/Abcb1a<mds> PMID:11003697
- Hld (hippocampal lamination defect): Hld/Hld PMID:4044940
- Agtr2 (angiotensin II receptor, type 2): Agtr2<tm1Tin>/Y PMID:11384784
- Gdi1 (GDP dissociation inhibitor 1): Gdi1<tm1Toni>/Y PMID:12354782
- Trp73 (transformation related protein 73): Trp73<tm1Fmc>/Trp73<tm1Fmc> PMID:22160706
- Lmx1a (LIM homeobox transcription factor 1 alpha): Lmx1a<dr-J>/Lmx1a<dr-J> PMID:1638738
- Npc1 (NPC intracellular cholesterol transporter 1): Npc1<m1N>/Npc1<m1N> PMID:12692847
- Eml1 (echinoderm microtubule associated protein like 1): Eml1<tm1.2Ics>/Eml1<tm1.2Ics> PMID:31173351
- Slc9a6 (solute carrier family 9 (sodium/hydrogen exchanger), member 6): Slc9a6<tm1Dgen>/Slc9a6<+> PMID:26515654
- Man2b1 (mannosidase 2, alpha B1): Man2b1<tm1Psa>/Man2b1<tm1Psa> PMID:16014715
- Arx (aristaless related homeobox): Arx<tm1Kki>/Y PMID:12379852
- Ncam1 (neural cell adhesion molecule 1): Ncam1<tm1Klc>/Ncam1<tm1Klc> PMID:9482932; Ncam1<tm1Klc>/Ncam1<+> PMID:9482932
- Atp6v0a1 (ATPase, H+ transporting, lysosomal V0 subunit A1): Atp6v0a1<em2Hisa>/Atp6v0a1<em2Hisa> PMID:33833240
- Gnptab (N-acetylglucosamine-1-phosphate transferase, alpha and beta subunits): Gnptab<nym>/Gnptab<nym> PMID:25107912
- Nfib (nuclear factor I/B): Nfib<tm1Rmg>/Nfib<tm1Rmg> PMID:15632069
- Dcx (doublecortin): Dcx<tm1Caw>/Y PMID:19342486
- Sox11 (SRY (sex determining region Y)-box 11): Sox11<tm1.2Llei>/Sox11<tm1.2Llei> PMID:23483698
- Gria2 (glutamate receptor, ionotropic, AMPA2 (alpha 2)): Gria2<tm2Rsp>/Gria2<tm2Rsp> PMID:10195181; Gria2<tm2.1Rsp>/Gria2<+> PMID:10195181
- Szt1: Szt1/Szt1<+> PMID:12700166

Phenotype: abnormal hippocampus CA3 region morphology
any structural anomaly in the region of the hippocampus proper bounded by the hilus of the dentate gyrus and area CA2, characterized by large pyramidal cells and a dense projection from dentate gyrus granule cell mossy fibers
Identifier: MP:0008267
Synonyms: abnormal CA3 field morphology; abnormal CA3 field of Ammon's horn; abnormal Cornu Ammonis 3; abnormal field CA3 of hippocampus
Parent terms: is a abnormal Ammon gyrus morphology; is a abnormal hippocampus region morphology
Child terms with annotated genes: absent hippocampus CA3 region (1)
